Organism: Rattus norvegicus
Source: Gene Ontology annotations
Aspect: biological process
Evidence codes: IBA biological aspect of ancestor; ISO sequence orthology

Genes annotated directly (1):
- Pdcl (phosducin like): acts upstream of or within, ISO | involved in, IBA

GO term: heterotrimeric G-protein complex assembly
The aggregation, arrangement and bonding together of a set of components to form a heterotrimeric G-protein complex.
Identifier: GO:1902605
Synonyms: heterotrimeric G-protein complex formation
Parent terms: is a protein-containing complex assembly
